Gene set: PMC7093111-elife-51217-supp1.xlsx-DDR Analysis - Figure 1b-Genes Selected For The DNA Damage Response Expression Analysis DDR1
Species: Homo sapiens
Database: Enrichr library Rummagene kinases
Study: PMC7093111
Set type: gene sets mined from supplementary tables of open-access papers
Resource: https://rummagene.com/

Genes (33):
- APBB1 (amyloid beta precursor protein binding family B member 1)
- BRCA1 (BRCA1 DNA repair associated)
- BRCC3 (BRCA1/BRCA2-containing complex subunit 3)
- DDX11 (DEAD/H-box helicase 11)
- DDX11L8 (DEAD/H-box helicase 11 like 8 (pseudogene))
- DDX12P (DEAD/H-box helicase 12, pseudogene)
- DHX9 (DExH-box helicase 9)
- DTX3L (deltex E3 ubiquitin ligase 3L)
- ERCC8 (ERCC excision repair 8, CSA ubiquitin ligase complex subunit)
- EYA2 (EYA transcriptional coactivator and phosphatase 2)
- EYA3 (EYA transcriptional coactivator and phosphatase 3)
- EYA4 (EYA transcriptional coactivator and phosphatase 4)
- FOXM1 (forkhead box M1)
- H2AX (H2A.X variant histone)
- HMGB1 (high mobility group box 1)
- MAD2L2 (mitotic arrest deficient 2 like 2)
- MGMT (O-6-methylguanine-DNA methyltransferase)
- MMS19 (MMS19 cytosolic iron-sulfur assembly component)
- PARP1 (poly(ADP-ribose) polymerase 1)
- PARP9 (poly(ADP-ribose) polymerase family member 9)
- PCNA (proliferating cell nuclear antigen)
- RIF1 (replication timing regulatory factor 1)
- RNF168 (ring finger protein 168)
- RNF8 (ring finger protein 8)
- SETMAR (SET and mariner transposase domain methyltransferase)
- SIRT1 (sirtuin 1)
- SMCHD1 (structural maintenance of chromosomes flexible hinge domain containing 1)
- UBE2N (ubiquitin conjugating enzyme E2 N)
- UBE2NL (ubiquitin conjugating enzyme E2 N like (gene/pseudogene))
- UBE2V2 (ubiquitin conjugating enzyme E2 V2)
- UIMC1 (ubiquitin interaction motif containing 1)
- WRAP53 (WD repeat containing antisense to TP53)
- XRCC1 (X-ray repair cross complementing 1)
